GO term: deubiquitinase activity
Species: Candida dubliniensis CD36
Database: Gene Ontology annotations
Description: An isopeptidase activity that cleaves ubiquitin from a target protein to which it is conjugated.
Identifier: GO:0101005
Synonyms: ubiquitinyl hydrolase activity
Parent terms: is a ubiquitin-like protein peptidase activity
Child terms with annotated genes: cysteine-type deubiquitinase activity (4); K63-linked deubiquitinase activity (1); metal-dependent deubiquitinase activity (2)
Aspect: molecular function
Evidence codes: IEA electronic annotation

Genes annotated directly (1):
- CD36_24100 (ubiquitin-specific protease): enables, IEA

Further genes annotated to more specific terms (6):
- CD36_01900 (putative ubiquitin-specific protease)
- CD36_22750 (uncharacterized protein)
- CD36_31360 (ubiquitin-specific protease)
- CD36_73520 (putative ubiquitin carboxyl hydrolase)
- UBP13 (ubiquitin-specific protease)
- YUH2 (Yuh2p)
